Gene set: PMC9533694-MOL2-16-3410-s005.xlsx-Enrichr GO Mol Funct down-Genes
Species: Homo sapiens
Database: Enrichr library Rummagene signatures
Study: PMC9533694
Set type: gene sets mined from supplementary tables of open-access papers
Resource: https://rummagene.com/

Labelled down (32):
- CERS4 (ceramide synthase 4)
- PLXNB3 (plexin B3)
- BCL2 (BCL2 apoptosis regulator)
- AHRR (aryl hydrocarbon receptor repressor)
- THRA (thyroid hormone receptor alpha)
- SLC39A6 (solute carrier family 39 member 6)
- ACER3 (alkaline ceramidase 3)
- HDAC9 (histone deacetylase 9)
- MCOLN2 (mucolipin TRP cation channel 2)
- PDE10A (phosphodiesterase 10A)
- SOX11 (SRY-box transcription factor 11)
- CA12 (carbonic anhydrase 12)
- CPAP (centrosome assembly and centriole elongation protein)
- MMP16 (matrix metallopeptidase 16)
- ELP2 (elongator acetyltransferase complex subunit 2)
- NES (nestin)
- CXCL12 (C-X-C motif chemokine ligand 12)
- GGT5 (gamma-glutamyltransferase 5)
- NPY1R (neuropeptide Y receptor Y1)
- SCIN (scinderin)
- STAT6 (signal transducer and activator of transcription 6)
- SEMA3D (semaphorin 3D)
- ADRA2C (adrenoceptor alpha 2C)
- SORCS1 (sortilin related VPS10 domain containing receptor 1)
- SYT12 (synaptotagmin 12)
- ASS1 (argininosuccinate synthase 1)
- KCNJ3 (potassium inwardly rectifying channel subfamily J member 3)
- FCGRT (Fc gamma receptor and transporter)
- SMARCD3 (SWI/SNF related BAF chromatin remodeling complex subunit D3)
- B3GALT5 (beta-1,3-galactosyltransferase 5)
- RAB31 (RAB31, member RAS oncogene family)
- EFNB3 (ephrin B3)
